microRNA set: GO0051480 cytosolic calcium ion homeostasis
Species: Mus musculus
Database: miEAA, miRWalk GO mature

microRNAs (12):
mmu-let-7b-5p mmu-miR-103-3p mmu-miR-107-3p mmu-miR-17-5p mmu-miR-181a-5p mmu-miR-190a-5p mmu-miR-19b-3p mmu-miR-297a-5p mmu-miR-301b-3p mmu-miR-340-5p mmu-miR-425-5p mmu-miR-7b-5p
